Organism: Caenorhabditis elegans
Source: WormBase phenotype annotations

Genes whose perturbation gives this phenotype (1):
- dpy-14 (Nematode cuticle collagen N-terminal domain-containing protein): (allele) WBPaper00067166

Further genes annotated to more specific terms (42):
- C08C3.7 (ncRNA)
- cam-1 (Tyrosine-protein kinase receptor cam-1)
- catp-8 (putative manganese-transporting ATPase catp-8)
- cfz-2 (Frizzled-2)
- cwn-1 (Protein Wnt-1)
- dpy-23 (AP-2 complex subunit mu)
- egl-18 (Putative transcription factor egl-18)
- egl-20 (Protein Wnt)
- egl-27 (Egg-laying defective protein 27;GATA-type domain-containing protein)
- egl-43 (Zinc finger protein egl-43)
- egl-44 (TEA domain-containing protein;Transcription enhancer factor-like protein egl-44)
- egl-46 (Transcription factor egl-46)
- egl-5 (Homeobox protein egl-5)
- F55A8.7
- ham-1 (Stork-head box protein ham-1)
- ham-2 (Zinc finger protein ham-2)
- ham-3 (SWI/SNF chromatin-remodeling accessory subunit 1)
- hst-2 (Heparan sulfate 2-O-sulfotransferase hst-2)
- lin-17 (Frizzled-4)
- madd-2 (E3 ubiquitin-protein ligase TRIM9)
- mig-1 (Frizzled-4)
- mig-10 (Abnormal cell migration protein 10)
- mig-12
- mig-14 (Protein wntless homolog)
- mig-2 (Ras-related C3 botulinum toxin substrate 1;Signal recognition particle protein)
- mml-1 (BHLH domain-containing protein;Protein WBSCR14 homolog)
- mom-5 (Protein mom-5)
- nck-1 (NCK (Non-Catalytic region of tyrosine Kinase) adaptor protein family)
- pdi-1 (Protein disulfide-isomerase 1)
- pst-1 (Adenosine 3'-phospho 5'-phosphosulfate transporter 1)
- R06B9.7
- sdn-1 (Syndecan;putative syndecan)
- slt-1 (Slit homolog 1 protein)
- snx-3 (Sorting nexin-3)
- spat-3 (E3 ubiquitin-protein ligase RING2 homolog spat-3)
- unc-40 (Netrin receptor unc-40)
- unc-6 (Netrin unc-6)
- unc-71 (Disintegrin and metalloproteinase domain-containing protein unc-71)
- unc-73 (CRAL-TRIO domain-containing protein;DH domain-containing protein;Rho guanine nucleotide exchange factor 26;Triple functional domain protein)
- vab-8 (Kinesin-like protein vab-8)
- vps-26 (Vacuolar protein sorting-associated protein 26)
- vps-35 (Vacuolar protein sorting-associated protein 35)

Phenotype: anterior neuron migration defective
The orderly movement of neurons along the anterior axis of the animal is abolished, misdirected or incomplete compared to control.
Identifier: WBPhenotype:0001229
Parent terms: is a neuron migration variant
Child terms with annotated genes: HSN migration variant (42)
